Organism: Homo sapiens
Source: miEAA, miRTarBase mature

microRNAs (3):
hsa-miR-3121-5p, hsa-miR-5585-3p, hsa-miR-570-3p

microRNA set: RBMY1A1
